# regulation of cardiac muscle cell contraction

Organism: Rattus norvegicus
Source: Gene Ontology annotations
Aspect: biological process
Evidence codes: IDA direct assay; IEA electronic annotation; IMP mutant phenotype; ISO sequence orthology; ISS sequence or structural similarity

Any process that modulates the frequency, rate or extent of cardiac muscle cell contraction.

Genes annotated directly (15):
- Adora1 (adenosine A1 receptor): involved in, IDA PMID:19525381
- Adrb1 (adrenoceptor beta 1): involved in, IDA PMID:19525381; IMP PMID:22216755
- Akap6 (A-kinase anchoring protein 6): involved in, IMP (occurs in regular ventricular cardiac myocyte) PMID:11179196
- Ank2 (ankyrin 2): involved in, IEA; ISO
- Atp1a1 (ATPase Na+/K+ transporting subunit alpha 1): involved in, IMP PMID:15629895
- Atp1a2 (ATPase Na+/K+ transporting subunit alpha 2): involved in, IMP PMID:17442282
- Casq2 (calsequestrin 2): involved in, IMP (occurs in regular ventricular cardiac myocyte) PMID:17569730
- Fxyd1 (FXYD domain-containing ion transport regulator 1): involved in, IMP PMID:14684371
- Gata4 (GATA binding protein 4): involved in, IMP PMID:21702924
- Kcnj2 (potassium inwardly-rectifying channel, subfamily J, member 2): involved in, IMP PMID:22426100
- Myh7b (myosin heavy chain 7B): involved in, IMP PMID:32207065
- Pde4d (phosphodiesterase 4D): involved in, IMP PMID:19801680; IMP (part of positive regulation of heart rate) PMID:19801680; ISO
- Pln (phospholamban): acts upstream of or within, ISO | involved in, IEA; ISO
- Scn5a (sodium voltage-gated channel alpha subunit 5): acts upstream of or within, ISO | involved in, ISS; ISO
- Stc1 (stanniocalcin 1): involved in, IEA; ISO

Genes annotated directly: involved in, ISO (4):
Mir448, Sumo1, Pde4b, Sri

Further genes annotated to more specific terms (24):
Adcy10, Adrb2, Akap9, Atp2a1, Atp2a2, Bin1, Cacna1c, Cacna1h, Camk2d, Cav1, Cav3, Ctnna3, Dlg1, Dsc2, Dsg2, Dsp, Fgf13, Gja5, Hcn4, Jup, Pkp2, Rangrf, Ryr2, Trpm4

Identifier: GO:0086004
Parent terms: is a regulation of cardiac muscle contraction; is a regulation of actin filament-based movement
Regulates: regulates cardiac muscle cell contraction
Child terms with annotated genes: regulation of cardiac muscle cell action potential involved in regulation of contraction (8); regulation of atrial cardiac muscle cell action potential (4); regulation of ventricular cardiac muscle cell action potential (12); positive regulation of cardiac muscle cell contraction (3); negative regulation of cardiac muscle cell contraction (2)
